GO term: histone H3K23 ubiquitin ligase activity
Species: Rattus norvegicus
Database: Gene Ontology annotations
Description: Catalysis of the transfer of a ubiquitin molecule to histone 3 at the lysine-23 residue.
Identifier: GO:0140234
Parent terms: is a histone H3 ubiquitin ligase activity
Aspect: molecular function
Evidence codes: ISO sequence orthology; ISS sequence or structural similarity

Genes annotated directly (2):
- Hltf (helicase-like transcription factor): enables, ISO
- Uhrf1 (ubiquitin-like with PHD and ring finger domains 1): enables, ISS; ISO
